Organism: Xenopus laevis
Source: Alliance of Genome Resources disease annotations
Evidence codes: IEA electronic annotation

Associated genes (1):
- pex5.S (peroxisomal biogenesis factor 5 S homeolog): implicated via orthology, IEA based on PEX5 (Hsa)

Disease: peroxisome biogenesis disorder 2B
A peroxisomal biogenesis disorder that has material basis in homozygous mutation in the PEX5 gene on chromosome 12p13.3.
Identifier: DOID:0080622
Synonyms: PBD2B
Parent terms: is a autosomal recessive disease; is a peroxisomal biogenesis disorder; is a adrenoleukodystrophy
